Abetalipoproteinemia Neuropathy
Homo sapiens, Rat Genome Database disease ontology annotations

Identifier: DOID:9006098
Parent terms: is a abetalipoproteinemia; is a Ataxia
Evidence codes: IAGP association of genotype and phenotype

Genes annotated directly (1):
- MTTP (microsomal triglyceride transfer protein): IAGP from ClinVar PMID:25741868
